microRNA set: nucleotide-sugar transmembrane transporter activity (GO:0005338)
Species: Homo sapiens
Database: miEAA, GO Annotations indirect mature

microRNAs (83):
hsa-miR-106a-3p, hsa-miR-122-5p, hsa-miR-1225-3p, hsa-miR-1233-3p, hsa-miR-1245a, hsa-miR-1277-5p, hsa-miR-1304-5p, hsa-miR-130a-3p, hsa-miR-130b-3p, hsa-miR-1827, hsa-miR-188-3p, hsa-miR-190a-3p, hsa-miR-193b-3p, hsa-miR-223-5p, hsa-miR-26b-5p, hsa-miR-297, hsa-miR-301a-3p, hsa-miR-301b-3p, hsa-miR-3123, hsa-miR-3135b, hsa-miR-3176, hsa-miR-329-3p, hsa-miR-34b-3p, hsa-miR-3614-5p, hsa-miR-362-3p,
hsa-miR-3652, hsa-miR-3666, hsa-miR-378a-5p, hsa-miR-3922-3p, hsa-miR-3924, hsa-miR-3929, hsa-miR-3941, hsa-miR-4295, hsa-miR-4423-5p, hsa-miR-4430, hsa-miR-4454, hsa-miR-4478, hsa-miR-451b, hsa-miR-454-3p, hsa-miR-4643, hsa-miR-466, hsa-miR-4695-5p, hsa-miR-4722-5p, hsa-miR-4733-5p, hsa-miR-4789-3p, hsa-miR-4789-5p, hsa-miR-4802-5p, hsa-miR-485-5p, hsa-miR-5011-5p, hsa-miR-504-3p,
hsa-miR-511-3p, hsa-miR-5579-5p, hsa-miR-567, hsa-miR-5690, hsa-miR-574-5p, hsa-miR-603, hsa-miR-6500-3p, hsa-miR-6501-5p, hsa-miR-6513-3p, hsa-miR-6514-5p, hsa-miR-665, hsa-miR-6746-5p, hsa-miR-6765-5p, hsa-miR-6771-5p, hsa-miR-6790-3p, hsa-miR-6807-5p, hsa-miR-6808-5p, hsa-miR-6821-3p, hsa-miR-6828-5p, hsa-miR-6840-3p, hsa-miR-6867-5p, hsa-miR-6884-5p, hsa-miR-6893-5p, hsa-miR-6894-5p, hsa-miR-7151-5p,
hsa-miR-7160-5p, hsa-miR-744-3p, hsa-miR-7977, hsa-miR-8076, hsa-miR-8079, hsa-miR-8485, hsa-miR-940, hsa-miR-98-5p
